Organism: Gallus gallus
Source: Gene Ontology annotations
Aspect: biological process
Evidence codes: IBA biological aspect of ancestor; IEA electronic annotation

Genes annotated directly: involved in, IEA (14):
- A0A8V0ZRX3
- ACVR1B (activin A receptor type 1B)
- ACVR1C (activin A receptor type 1C)
- ACVR2A (activin A receptor type 2A)
- ACVR2B (activin A receptor type 2B)
- ACVRL1 (activin A receptor like type 1)
- ATVR1 (serine/threonine-protein kinase receptor)
- BMPR1A (bone morphogenetic protein receptor type 1A)
- BMPR1B (bone morphogenetic protein receptor type 1B)
- BMPR2 (bone morphogenetic protein receptor type 2)
- GDF5 (growth differentiation factor 5)
- TGFBR1 (transforming growth factor beta receptor 1)
- TGFBR2 (transforming growth factor beta receptor 2)
- TGFBR2L (transforming growth factor beta receptor 2 like)

Genes annotated directly: involved in, IBA (12):
- LOC107049250 (inhibin beta C chain-like)
- INHBE (inhibin beta E subunit)
- AKAP11 (A-kinase anchoring protein 11)
- INHBA (inhibin beta A subunit)
- INHA (inhibin alpha subunit)
- LOC112532694 (bone morphogenetic protein 7-like)
- BMP15 (bone morphogenetic protein 15)
- INHBB (inhibin beta B subunit)
- GDF9 (growth differentiation factor 9)
- ADMP (anti-dorsalizing morphogenetic protein)
- GDF10 (growth differentiation factor 10)
- GDF15 (growth differentiation factor 15)

Further genes annotated to more specific terms (80):
ZYX, TGFB3, STAT3, SMAD10, NLK, CDH5, PTPRK, DAB2, BMP5, LOC112530287, NODAL, SMAD2, MSX1, SIRT1, TGFB1, HIVEP1, SLC39A5, CLDN5, WWTR1, RBPMS2, ZMIZ1, CCN3, SMAD7B, AMH, SRC,
GDF6, LOC101751669, JUN, TGFB2, CFC1, LOC121108244, DDX5, BMP4, WNT1, BMP2, SMAD6, HIPK2, APPL2, BMP8A, FSHB, CHRD, SOSTDC1, SCUBE1, ATF2, RGCC, SMAD4, LEFTY1, PXN, GDF2, SCUBE3,
GCNT2, ADAM9, NOG, RUNX2, BMP10, COL1A2, GDF11, WFIKKN2, RGMA, SMAD9, DLX5, SMAD7, ZFYVE9, SMAD3, ITGB5, FAM83G, FERMT2, BMP7, SCUBE2, DUSP22, FOS, WFIKKN1, PDCD4, NFIA, A0A8V0YHH6,
LOC769000, MSTN, BMP6, WNT3A, SMAD5

GO term: cell surface receptor protein serine/threonine kinase signaling pathway
The series of molecular signals initiated by an extracellular ligand binding to a receptor on the surface of the target cell where the receptor possesses serine/threonine kinase activity, and ending with the regulation of a downstream cellular process, e.g. transcription.
Identifier: GO:0007178
Synonyms: transmembrane receptor protein serine/threonine kinase signalling pathway
Parent terms: is a enzyme-linked receptor protein signaling pathway
Child terms with annotated genes: SMAD protein signal transduction (19); transforming growth factor beta receptor superfamily signaling pathway (87); anti-Mullerian hormone receptor signaling pathway (4)
